endoplasmic reticulum chaperone complex
Rattus norvegicus, Gene Ontology annotations

A protein complex that is located in the endoplasmic reticulum and is composed of chaperone proteins, including BiP, GRP94; CaBP1, protein disulfide isomerase (PDI), ERdj3, cyclophilin B, ERp72, GRP170, UDP-glucosyltransferase, and SDF2-L1.

Identifier: GO:0034663
Synonyms: ER chaperone complex
Parent terms: is a endoplasmic reticulum protein-containing complex
Aspect: cellular component
Evidence codes: IBA biological aspect of ancestor; IDA direct assay; IEA electronic annotation; ISO sequence orthology; ISS sequence or structural similarity

Genes annotated directly (4):
- Dnajb11 (DnaJ heat shock protein family (Hsp40) member B11): part of, IDA PMID:12475965
- Hspa5 (heat shock protein family A (Hsp70) member 5): part of, IBA; ISO
- Hyou1 (hypoxia up-regulated 1): part of, IBA; ISO
- Mzb1 (marginal zone B and B1 cell-specific protein): part of, ISS; IBA; IEA; ISO

Genes annotated directly: part of, ISO (4):
Ugt1a1, Pdia4, Pdia6, Dnajc10

Genes annotated directly: part of, IEA; ISO (4):
P4hb Hsp90b1 Ppib Sdf2l1
